Organism: Homo sapiens
Source: Harmonizome dataset Pathway Commons Protein-Protein Interactions
Set type: interacting protein
Association: protein-protein associations from low-throughput or high-throughput protein-protein interaction data
Measurement: association by data aggregation

Genes (79):
PDIA6 PLAA IDH3A YWHAZ SLC30A7 SUCLA2 AGPS ACOX1 YWHAG ACAD11 PEX5 CKMT1A PTGR3 DHRS4 PEX13 SCP2 AHCYL2 ANAPC2 PEX14 PEX10 PDIA4 ECH1 ACOT8 YWHAE EIF3H
HDDC2 UNC45A MCM4 HACL1 AHCYL1 RRM2 GNPAT LONP2 CIAO1 EIF3D GRB2 HSD17B4 EIF3A PLOD1 ARRB2 MCM7 IPO4 PLOD2 RANBP6 EIF3E CAND2 DSP EIF3K PELO SMARCA2
PEX12 PECR OSBPL3 PSIP1 CAT MCM6 GSTK1 HSDL2 EIF3C UBR4 SKIC8 HEATR1 RUVBL1 EHHADH DECR2 PEX2 CRAT CTSB NUDC FECH CIAO2B JOSD2 EIF3F ECI2 YWHAB
UBA1 TH EIF3L PEX7

Gene set: TYSND1
trypsin domain containing 1. This gene encodes a protease that removes the N-terminal peroxisomal targeting signal (PTS2) from proteins produced in the cytosol, thereby facilitating their import into the peroxisome. The encoded protein is also capable of removing the C-terminal peroxisomal targeting signal (PTS1) from proteins in the peroxisomal matrix. The full-length protein undergoes self-cleavage to produce shorter, potentially inactive, peptides. Alternative splicing results in multiple transcript variants for this gene. [provided by RefSeq, Jan 2013] (NCBI Entrez Gene Database, 219743)
Link: http://www.ncbi.nlm.nih.gov/gene/219743
